Organism: Drosophila melanogaster
Source: Alliance of Genome Resources disease annotations
Evidence codes: IEA electronic annotation

Associated genes (1):
- bt (bent): implicated via orthology, IEA based on TTN (Hsa)

Disease: autosomal recessive limb-girdle muscular dystrophy type 2J
An autosomal recessive limb-girdle muscular dystrophy that has material basis in homozygous mutation in the titin gene (TTN).
Identifier: DOID:0110283
Synonyms: LGMD2J; LGMDR10; muscular dystrophy, limb-girdle, autosomal recessive 10; muscular dystrophy, limb-girdle, type 2J
Parent terms: is a autosomal recessive limb-girdle muscular dystrophy
